Organism: Homo sapiens
Source: MSigDB 2026.2.Hs, Human Phenotype Ontology

Members (1233):
CLCN1, FEZF1, GBA2, POLR3A, VPS13A, PPP1R15B, GLS, RNU2-2, MT-TW, TPP1, PRPS1, ZNF423, H4C5, POLR3K, HARS1, NPHP3, OGDH, RFXAP, UCHL1, DLL1, SNAP25, BBS10, ATCAY, SIL1, SPG11,
BOLA3, NIPA1, BRCA1, SLC1A2, PTBP1, ERCC5, TTBK2, CACNB4, ALDH18A1, MT-CO2, VWA3B, NSD1, ALDH5A1, NRCAM, FBXL4, RDH11, FA2H, MT-CYB, SPTA1, DGUOK, CEP290, FUS, ITM2B, GRN, SLC12A3,
GALC, CHD8, JPH1, MSTO1, NFIX, AIFM1, VPS37D, AARS1, PPP2R1A, SLC5A6, RUBCN, NPHP1, GNB5, MPDU1, GCK, ERLIN1, CEP41, TINF2, NECAP1, CLTRN, CWF19L1, DOHH, SOD1, NKX6-2, AP4M1,
ZNF365, TUBB, IL12A-AS1, RFX5, PAX6, LRP12, HNRNPH1, TMEM70, RAD50, RNF170, TACO1, APOB, EDNRB, DNMT1, TDP2, LETM1, HTT, ITPR1, ATP5MK, NUP214, LIN28B, CTSH, KDM5B, ERAP1, HMBS,
EBF3, IFT172, GTF2E2, TCF20, CISD2, ATP5PO, MECP2, MED13L, RTN2, RNU12, SCO2, PPP2R5C, TTI1, ERCC2, ATM, GGT1, POU3F4, FSHR, TRAK1, TNPO2, GLRX5, SCYL1, PACS2, MAB21L1, PEX5,
ERCC6, NAA60, APTX, GPI, TM2D3, ELP1, HSD17B4, NDUFA1, EPB42, DMXL2, ADSL, KIF1A, L2HGDH, ALG8, MRE11, KLHL41, CDC42, NDUFS6, EXOSC3, FTH1, TTPA, EEF1A2, MT-TH, TSFM, PEX10,
RPGRIP1L, MT-ATP8, SLC6A11, SDHA, CAV3, CAPN3, PAK3, AP3B2, CACNA1E, HAX1, ARV1, STX1B, GABRD, LMBRD1, ABCB7, TMEM163, PHYH, SLC26A4, ATP5F1D, NAA80, VPS41, REEP2, NDUFS3, HCN1, DNASE1L3,
LRP4, ATXN8OS, UFSP2, HLCS, SLC18A2, MT-TE, CCR1, NDUFB9, VAMP1, CYP7B1, PLA2G6, SLC35A1, ATAD3A, ALS2, ARMC9, VRK1, OPHN1, SLC16A2, MKS1, BRAT1, PDHB, ERCC8, OTC, CTBP1, GABRB3,
RTL1, MAP2K1, CAMTA1, TRNT1, FOXRED1, SPART, SIGMAR1, SRPK3, SLC30A10, EXOSC5, RAD51, CFAP418, NDUFS1, NGLY1, SH3TC2, ALG13, TMEM63A, RNU4-2, SUCLA2, TERC, NDUFV2, CACNA1G, PRODH, KCNJ10, SLC6A1,
ANO10, SYT14, PIGS, HNRNPA1, DUSP6, PEX12, PNKP, LMNB1, MT-TF, JKAMP, CYP27A1, RAB3A, TMEM216, SUFU, MT-ND2, NUTM2B-AS1, RNASEH1, SLC25A22, CERS1, THAP11, BCS1L, NALCN, NDUFB3, LRRC7, GRID2,
GTF3C3, HEPACAM, PDHA1, HIC1, TUBA1A, CAPRIN1, SEMA6B, KCNB1, INS, STAT4, LAMA1, NDUFAF8, RNF168, UBE3C, RFC1, NDUFAF1, CPA6, LGI3, IL17RD, CEP164, SNORD116-1, GPAA1, NPC1, MAN2B1, SLC25A4,
LRPPRC, ABCB1, RTN4IP1, GABBR2, ARSA, GTPBP2, PRF1, BBS4, PODXL, ERCC3, PIGO, DLK1, FXN, TANC2, NFASC, PEX3, DAB1, ATXN7L3, PCDH19, GDAP1, AQP4, MTR, MED16, COG4, NEU1,
HIVEP2, ELN, GALT, CD4, AUH, NAXE, ACO2, LIG3, SHMT2, BBIP1, GJC2, PIGV, STAT3, PDX1, PNPT1, VCP, DLD, ATXN1, SLC6A5, NIPA2, WDR11, COX20, LGI1, SIK1, TERT,
TUBG1, RNF125, COX10, MT-ND3, C19orf12, PARS2, MT-TN, LAMP2, NEXMIF, FOXG1, BSCL2, WDPCP, AFG3L2, NOP56, ARX, SLC30A9, SCN1B, RFT1, GFAP, WDR81, ATP5F1E, PAN2, PITRM1, APOE, FGF13,
NADK2, BCKDHA, STN1, MFSD2A, TCTN3, RFC4, PPT1, BAIAP2, CASK, ABCA5, PTPN22, SMC5, SORD, HUWE1, SLC13A5, CTSA, YWHAG, KCNJ11, PIGK, SPG21, MT-TL2, SNAP29, TAT, TUBB3, PARN,
CEP104, HMGCL, ABCD1, DKC1, SLC4A1, MARS2, ASS1, STXBP1, SLC39A4, TGFB1, MT-ND6, GSN, NUS1, CLN8, ALK, NR4A2, ASAH1, IFRD1, ZSWIM6, MTTP, XPA, UBAP1, IFT74, EXOSC9, TRIO,
HLA-DQB1, PRKN, NDUFAF5, FOCAD, GABRG2, NONO, COX15, SMARCB1, CLCN2, PPFIA3, POLG, CHD7, PEX2, TLR4, ERCC1, ARL6, AAAS, FBXW7, CDKL5, CCDC141, PSMC3IP, MARS1, MT-TS2, HLA-DRB1, STX1A,
TTC8, RIPK4, ACTA1, POMT2, MTFMT, SETD2, FGF8, CPLX1, NOTCH3, TPRKB, CTDP1, ZSWIM7, FRMD5, HESX1, MAL, MPV17, CLCN4, LITAF, TPR, FMR1, KCNA2, BUD23, NEFL, KIF5A, PGM3,
TH, PTRH2, FOXP2, GLB1, SETX, PAFAH1B1, PNP, ZNF592, NOTCH2NLC, MFN2, SLC39A14, CLTC, MVK, PDYN, ZFYVE26, FKRP, COL18A1, SPTB, DPAGT1, CHAMP1, MT-CO3, FLRT3, MME, FAT4, GABRA2,
SPTAN1, AHDC1, TSPOAP1, RAB11B, PDGFRB, DHX30, DARS1, SIN3A, SCLT1, SYNGAP1, EIF2AK2, ASPNAT, SPRY4, MCCC1, EMILIN1, IQCB1, NDUFAF4, LIMK1, TMEM270, COQ2, TCF4, EPG5, ACD, HK1, LAGE3,
CCDC88C, RNASET2, CAMK2B, GOSR2, TRA2B, KDM4B, SLC7A6OS, MKKS, ATPAF2, ACADM, EP300, WWOX, SMARCA2, RIMS2, SPEN, DLAT, NR5A1, TOPORS, CPLANE1, UQCRQ, DNM1L, CEP120, MEFV, NUP62, FAM149B1,
SYNJ1, AHI1, ATG7, TOE1, REPS1, ALDH3A2, ADGRG1, CLN5, ATP1A2, MOG, FGF12, ARL13B, DNAJC3, PWAR1, PMPCB, YME1L1, MT-TV, UROC1, THG1L, COQ5, WDR73, FTL, MICU1, CLCNKA, POLR3H,
NDUFA9, TOGARAM1, LARS2, KIF1B, ATP8A2, SPAST, DOCK3, ANK1, OTUD6B, RYR1, HS6ST1, GTF2IRD2, SDCCAG8, SUPT16H, CCDC28B, LNPK, PPP2R2B, TK2, TRIM8, SPTLC2, PLD3, NAA20, PCNA, FEM1B, ASL,
DAGLA, TMEM138, OPA1, RPL10, NOL3, PTEN, SMAD4, RNF113A, DNM1, ACTL6B, NFU1, GDAP2, GBA1, TMEM218, ATG5, DEPDC5, NEB, EEFSEC, KLRC4, DNAJC6, TRANK1, ADAR, TARS1, TANGO2, PPP2R5D,
GTF2H5, PEX11B, PIGY, NAXD, SLC17A5, SCN9A, RNF216, FBXO28, ATP6AP2, SEL1L, EIF2S3, FBXO22, L1CAM, TNFSF4, P2RY11, GJA1, MMACHC, ATP1A3, SLC19A3, TEFM, MAN1B1, YWHAE, CA8, CREBBP, COA7,
SNORD115-1, KCNH5, NDUFB10, ATXN7, AGTPBP1, TRAF7, PDCD6IP, DPYSL5, HNRNPH2, SCN8A, KCNQ2, SATB1, HSD17B10, INPP5E, SET, MMADHC, SEMA3A, ELOVL1, PIGQ, PEX1, IRF4, CLN6, SBF2, LINGO1, TAF1,
NF2, ZFHX3, OCA2, XRCC4, NARS1, PPP3CA, KCNN2, MFSD8, KCNA1, SLC38A3, PMP22, PIK3CD, NHLRC1, KIT, CLCNKB, SUOX, GMPPB, MBD5, NEDD4L, EXOSC8, PEX26, MT-RNR1, SARDH, ERCC4, BAZ1B,
SPTBN1, SCO1, MAG, MYORG, TTC19, PDP1, OPA3, TBK1, POLR1C, ZIC4, GRIN2A, KDM6B, DCHS1, BBS12, PEX19, AP1S2, MYD88, ROGDI, AKT1, NDUFV1, NPC2, HEXB, PIEZO2, TMEM126B, CPS1,
DKK1, MCM3AP, MSH4, MAPT, TBC1D24, IL12A, ETHE1, VPS51, PRNP, SPTBN2, PIGW, NDUFS4, RNF220, PRDM8, MTPAP, CACHD1, SKOR2, LSM7, TGM6, PRDX3, SLC52A3, ARID1B, ALMS1, MTO1, SNX14,
MT-ND5, VLDLR, SLC46A1, GTF2IRD1, NDUFS8, MT-TI, ACADS, IL10, PI4KA, CRAT, BMPR1B, FKBP6, PRKCG, SNORD118, NUBPL, EPRS1, MYPN, DNAJC30, DNAJC5, SLC2A3, ACBD5, RRP12, B4GALNT1, ADA2, UBE3A,
SPG7, AP5Z1, MT-CO1, AMFR, ELOVL4, PIGG, SFXN4, SLC25A15, MEG3, SYNE1, TCTN2, PGAP3, DEAF1, VARS2, APP, RPIA, SCN3A, SDHAF1, JAM2, B9D1, CTSF, CSTB, TMEM107, DARS2, METTL27,
KIF1C, ERMARD, SARS1, ATP6V0A2, PROKR2, HLA-DQA1, ARCN1, SLC44A1, ADGRV1, TSHB, NDUFAF6, PEX13, MT-TQ, PSAP, TELO2, PWRN1, FOXI1, GEMIN5, PDGFB, NUP54, ATP2B3, AFF2, PIGP, COXFA4, DPM1,
GJB1, BAP1, PLEKHG4, UBAC2, KCTD7, PSEN1, CBY1, ZFPM2, TACR3, ARL3, MLC1, BBS9, CBS, ATXN10, COQ8A, EEF2, ATN1, PMPCA, FAS, DHX9, POLR3B, SLC13A3, PTS, NDUFAF3, STARD7,
FGF17, TUBA4A, CHMP1A, RARS1, MSL2, MYCN, PURA, IMPDH2, TXN2, ALG6, GBE1, NPTX1, PEX16, RAI1, SRPX2, ATP7B, KCNC1, POLR1A, GAMT, DALRD3, WASHC5, WDR26, CSF1R, CC2D2A, DAP3,
MECR, TBP, POU4F1, GRM7, B9D2, ZBTB11, MT-ND4L, CHP1, ATP9A, RRM2B, HIBCH, PIDD1, RAB32, PMM2, GRIA2, ZIC1, ERBB3, SLC9A6, SLC4A10, RRM1, SOX10, PIK3R5, LONP1, MCOLN1, MRPS22,
SMC1A, LMNB2, SIM1, SACS, NUP107, NTNG1, KCNC3, TUBB4A, SLC20A2, PIBF1, EZH2, KIF7, GRIN2D, KDM5A, CMPK2, FERRY3, GABRA5, KIAA0753, CTC1, PEX7, TRMT2B, TTR, AMACR, MT-TP, TMEM237,
GABRB1, SLC25A46, NANS, RFXANK, VPS4A, CELF2, TOMM40, SCN2A, SRD5A3, SCAPER, SLC32A1, PGBD5, IL23R, CYFIP2, BNC1, CACNA1A, ABCC8, HACE1, FLVCR1, PNPLA6, PSEN2, CLIP2, SDHB, PAK1, COX6B1,
ABCA2, GNE, PDE2A, PEX6, HIKESHI, KLC4, MT-TL1, PIK3CA, MKRN3, NPHP4, POGZ, TPM2, NDUFA13, PGM2L1, SDHD, FRMD4A, GCDH, SPR, TWNK, HLA-B, COQ4, TMEM67, FIGLA, EPM2A, NEMF,
COG5, MAU2, SNRPN, WDR19, BEAN1, SZT2, ATP5F1A, TBCE, CTSD, ATXN2, PROK2, GPRC5B, EMX2, CUL4B, PPIB, BBS2, NPAP1, DYRK1A, MICOS13, CLPB, NSD2, CAPN1, MT-ATP6, PRRT2, SLC6A19,
HCRT, HTRA1, SURF1, CDC42BPB, ZNF142, MRPL12, SCN1A, PEX14, SLC52A2, TBC1D2B, MYO5A, GTF2I, CACNA1B, AARS2, CHD2, NSUN2, SMO, DHFR, TDP1, SUMF1, CST3, DCPS, COA8, SYT1, GPHN,
GSS, ATP6V0A1, OFD1, NDUFB11, ZBTB20, IARS2, TUBB2B, CUX1, UFC1, FDXR, NEUROD2, ELFN1, INPP4A, TBCD, GABRB2, LZTFL1, CACNA2D2, GRIN1, NAGS, KATNIP, DNAL4, SPTLC1, NDUFS7, BTD, OXR1,
HPDL, TCTN1, CEP19, ALG11, RNU6ATAC, HPD, STUB1, RUSC2, CSPP1, NDNF, PUM1, SMARCE1, ATP6V1A, CSNK2A1, TRAPPC11, SORL1, GMPPA, MYT1L, DPP9, NTRK2, WFS1, AASS, TARDBP, BSND, PRICKLE1,
CTNNA2, MT-ND4, MLXIPL, SNAI2, PTPMT1, CDK19, CCT3, CNTNAP2, SCARB2, ZEB2, CTCF, EIF4H, TCN2, VPS13C, CP, UNC13A, ATP10A, FZR1, NTN1, TRIM32, CAV1, PDE8B, PIGA, SNF8, FRMPD4,
RTEL1, SLC1A3, SLC19A2, LARGE1, DCX, KNSTRN, MT-TS1, ADPRS, TECPR2, ATXN3, CACNA2D1, IFT140, NRAS, RNU5B-1, SLC35C1, PIGT, PDHX, IQSEC1, RORA, PRDM13, SLC25A42, C4A, ABHD16A, MORC2, RFC2,
SPIDR, TREM2, UBQLN2, IFNGR1, BBS7, GLRB, NDUFA11, ACOX1, NELFA, TIA1, TBL2, GNAO1, PNPLA8, MT-ND1, KCNMA1, TOP3A, CIITA, TTN, SLC22A5, ACBD6, KCNC2, GLRA1, ACAT1, XRCC1, ATAD1,
BCL11A, MT-TK, NCF1, HERC1, MOCS3, FGF14, TMEM240, XPR1, SMPD1, SLC2A1, TRAPPC6B, WARS1, CHCHD10, DEGS1, PGK1, POLG2, LYST, PHOX2B, TIMMDC1, TMEM63B, DDB2, P4HA2, MPZ, SGPL1, UBTF,
MTRFR, HYLS1, VPS13D, UBA5, NKX2-1, DMPK, PGAP2, SAMD9L, HERC2, DHDDS, RHOBTB2, GCH1, DBR1, ELOVL5, TMEM106B, BBS5, IFT27, COG8, PANK2, NF1, ABHD5, CXCR4, TPM3, PYCR2, ABHD12,
IFT54, ANOS1, BBS1, IRF2BPL, GCLC, NDUFA6, DNAJC19, NBN, MAST1, NDUFS2, ATXN8, CNKSR2, ATP13A2, KIAA0586, MPLKIP, FGFR1, PLP1, PPP1R21, XPC, APC2, MDGA2, EED, DCC, LMO1, IVD,
KARS1, SLC9A1, CARS1, SQSTM1, KBTBD13, FAT2, NMNAT1, LYRM7, POMT1, WARS2, INVS, MAGEL2, MTHFR, KCNJ16, BCKDK, PDE6D, FASTKD2, TBC1D23, SLC6A8, AP2M1, PRX, KCND3, GRM1, NDUFAF2, NDST1,
PIGL, TPK1, TRPC3, GABRA1, TMEM231, GRIK2, CRELD1, BMP15

Gene list: HP_ABNORMALITY_OF_COORDINATION
Abnormality of coordination
Exact source: HP:0011443
